Organism: Caenorhabditis elegans
Source: Gene Ontology annotations
Aspect: biological process
Evidence codes: IBA biological aspect of ancestor

Genes annotated directly: involved in, IBA (7):
ant-1.3, ant-1.2, ant-1.1, ant-1.4, C47E12.2, F25B4.7, R07E3.4

Further genes annotated to more specific terms (1):
miro-1

GO term: regulation of mitochondrial membrane permeability
Any process that modulates the frequency, rate or extent of the passage or uptake of molecules by the mitochondrial membrane.
Identifier: GO:0046902
Synonyms: regulation of transport across mitochondrial membrane
Parent terms: is a regulation of membrane permeability
Child terms with annotated genes: positive regulation of mitochondrial membrane permeability (1); regulation of mitochondrial membrane permeability involved in apoptotic process (1)
